Astrocyte, Hippocampus
Mus musculus, CellMarker 2.0

Cell Ontology: CL:0000127
Papers: Identification of region-specific astrocyte subtypes at single cell resolution. Nature communications 2020 (PMID 32139688) | Disease-associated astrocytes in Alzheimer's disease and aging. Nature neuroscience 2020 (PMID 32341542) | Sublayer- and cell-type-specific neurodegenerative transcriptional trajectories in hippocampal sclerosis. Cell reports 2021 (PMID 34107264)
Tissue: Hippocampus
Condition: normal

Marker genes (24):
- Agt (angiotensinogen): experiment (PMID 32139688)
- Aqp4 (aquaporin 4): experiment (PMID 32341542, 34107264)
- Ascl1 (achaete-scute family bHLH transcription factor 1): experiment (PMID 32139688)
- Atp1b2 (ATPase, Na+/K+ transporting, beta 2 polypeptide): experiment (PMID 32139688)
- Ctsb (cathepsin B): experiment (PMID 32341542)
- F abp7: experiment (PMID 32341542)
- Fam107a (family with sequence similarity 107, member A): experiment (PMID 32139688)
- Frzb (frizzled-related protein): experiment (PMID 32139688)
- Gfap (glial fibrillary acidic protein): experiment (PMID 32139688, 32341542, 34107264)
- Ggta1 (glycoprotein galactosyltransferase alpha 1, 3): experiment (PMID 32341542)
- Gja1 (gap junction protein, alpha 1): experiment (PMID 34107264)
- Gsn (gelsolin): experiment (PMID 32341542)
- Id1 (inhibitor of DNA binding 1, HLH protein): experiment (PMID 32341542)
- Id3 (inhibitor of DNA binding 3): experiment (PMID 32341542)
- Luzp2 (leucine zipper protein 2): experiment (PMID 32341542)
- Mfge8 (milk fat globule EGF and factor V/VIII domain containing): experiment (PMID 32341542)
- Myoc (myocilin): experiment (PMID 32341542)
- Ogt (O-linked N-acetylglucosamine (GlcNAc) transferase (UDP-N-acetylglucosamine:polypeptide-N-acetylglucosaminyl transferase)): experiment (PMID 32139688)
- Osmr (oncostatin M receptor): experiment (PMID 32341542)
- Ser pina3n: experiment (PMID 32341542)
- Slc1a3 (solute carrier family 1 (glial high affinity glutamate transporter), member 3): experiment (PMID 32139688)
- Slc7a10 (solute carrier family 7 (cationic amino acid transporter, y+ system), member 10): experiment (PMID 32341542)
- Unc13c (unc-13 homolog C): experiment (PMID 32139688)
- Vim (vimentin): experiment (PMID 32341542)
